Organism: Homo sapiens
Source: Harmonizome dataset HMDB Metabolites of Enzymes
Set type: metabolite
Association: protein-metabolite associations by manual literature curation
Measurement: association by literature curation

Genes (42):
- PEMT (phosphatidylethanolamine N-methyltransferase)
- ATP10D (ATPase phospholipid transporting 10D (putative))
- ABHD4 (abhydrolase domain containing 4, N-acyl phospholipase B)
- CEPT1 (choline/ethanolamine phosphotransferase 1)
- PEBP4 (phosphatidylethanolamine binding protein 4)
- PISD (phosphatidylserine decarboxylase)
- PLA2G5 (phospholipase A2 group V)
- PLSCR2 (phospholipid scramblase 2)
- PLA2G2D (phospholipase A2 group IID)
- PLSCR4 (phospholipid scramblase 4)
- PLSCR1 (phospholipid scramblase 1)
- ATP11C (ATPase phospholipid transporting 11C (ATP11C blood group))
- PLA2G4B (phospholipase A2 group IVB)
- ATP9A (ATPase phospholipid transporting 9A)
- PLTP (phospholipid transfer protein)
- ATP11A (ATPase phospholipid transporting 11A)
- ATP8B3 (ATPase phospholipid transporting 8B3)
- NAPEPLD (N-acyl phosphatidylethanolamine phospholipase D)
- ATP8B1 (ATPase phospholipid transporting 8B1)
- PLA2G6 (phospholipase A2 group VI)
- ATP8B2 (ATPase phospholipid transporting 8B2)
- PLA2G4A (phospholipase A2 group IVA)
- PLD4 (phospholipase D family member 4)
- ATP8A1 (ATPase phospholipid transporting 8A1)
- ATP11B (ATPase phospholipid transporting 11B (putative))
- PLSCR3 (phospholipid scramblase 3)
- PLA2G1B (phospholipase A2 group IB)
- PLD2 (phospholipase D2)
- PLA2G3 (phospholipase A2 group III)
- PLD3 (phospholipase D family member 3)
- ATP8B4 (ATPase phospholipid transporting 8B4 (putative))
- ATP10A (ATPase phospholipid transporting 10A (putative))
- PLA2G12B (phospholipase A2 group XIIB)
- PLA2G10 (phospholipase A2 group X)
- PLA2G2E (phospholipase A2 group IIE)
- PLD1 (phospholipase D1)
- SELENOI (selenoprotein I)
- PLA2G2F (phospholipase A2 group IIF)
- ATP10B (ATPase phospholipid transporting 10B (putative))
- PLSCR5 (phospholipid scramblase family member 5)
- PEBP1 (phosphatidylethanolamine binding protein 1)
- ATP8A2 (ATPase phospholipid transporting 8A2)

Gene list: PE(24:1(15Z)/20:2(11Z,14Z))
Link: http://www.hmdb.ca/metabolites/HMDB09759
